Organism: Homo sapiens
Source: Probes & Drugs

Targets (6):
- OPRK1 (opioid receptor kappa 1): biochemical pActivity 9.67
- SIGMAR1 (sigma receptor chaperone 1): biochemical pActivity 5.68
- OPRD1 (opioid receptor delta 1): biochemical pActivity 9.67
- ABCB1 (ATP binding cassette subfamily B member 1): cellular pActivity 5.35
- SLC22A1 (solute carrier family 22 member 1): cellular pActivity 4.71
- OPRM1 (opioid receptor mu 1): biochemical pActivity 9.67

Compound: SUFENTANIL
